# inositol oxygenase activity

Organism: Dictyostelium discoideum
Source: Gene Ontology annotations
Aspect: molecular function
Evidence codes: IBA biological aspect of ancestor; IEA electronic annotation

Catalysis of the reaction: myo-inositol + O2 = D-glucuronate + H2O + H+.

Genes annotated directly (1):
- miox (inositol oxygenase): enables, IEA; IBA

Identifier: GO:0050113
Synonyms: myo-inositol oxygenase activity
Parent terms: is a monooxygenase activity; is a oxidoreductase activity, acting on single donors with incorporation of molecular oxygen
